Organism: Homo sapiens
Source: Enrichr library BioPlex 2017
Set type: proteins that physically interact with the named protein or belong to its complex
Resource: http://bioplex.hms.harvard.edu/

Genes (42):
ZNF579, RMDN3, TCF3, C1QBP, DCAF4, ZNF100, ARID3B, ASPM, GTF3C2, EME1, DHX57, DDX51, ID4, NOP56, HES6, TMTC4, ZNF430, FBL, TCF4, TCF12, RTEL1, CCDC71L, NTN1, SLX9, DDX56,
CHCHD2P9, TEP1, RMDN2, ADCY6, YY1AP1, ZNF593, HERC1, DHX35, MYO9B, TEX10, RRP1, ZNF496, RECQL4, SETX, ZNF638, PHF10, GXYLT2

Set: NEUROG3
